Organism: Mus musculus
Source: singleCellBase
Tissue: Embros

Markers, PMID 29937202 (2):
- Nanog (Nanog homeobox)
- Sox17 (SRY (sex determining region Y)-box 17)

Cell type: Cipscs, Embros
Papers: Single-Cell RNA-Seq Reveals Dynamic Early Embryonic-like Programs during Chemical Reprogramming
